Organism: Homo sapiens
Source: Human Phenotype Ontology gene annotations

Genes with this phenotype in their diseases (14):
- ABCA12 (ATP binding cassette subfamily A member 12): Lamellar ichthyosis (ORPHA:313, very frequent)
- ALOX12B (arachidonate 12-lipoxygenase, 12R type): Lamellar ichthyosis (ORPHA:313, very frequent)
- ALOXE3 (arachidonate epidermal lipoxygenase 3): Lamellar ichthyosis (ORPHA:313, very frequent)
- ASPRV1 (aspartic peptidase retroviral like 1): Lamellar ichthyosis (ORPHA:313, very frequent)
- CYP4F22 (cytochrome P450 family 4 subfamily F member 22): Lamellar ichthyosis (ORPHA:313, very frequent)
- GJA1 (gap junction protein alpha 1): Autosomal dominant palmoplantar keratoderma and congenital alopecia (ORPHA:1010, occasional)
- LIPN (lipase family member N): Lamellar ichthyosis (ORPHA:313, very frequent)
- MBTPS2 (membrane bound transcription factor peptidase, site 2): Mutilating palmoplantar keratoderma with periorificial keratotic plaques (ORPHA:659, very frequent)
- NIPAL4 (NIPA like domain containing 4): Lamellar ichthyosis (ORPHA:313, very frequent)
- PERP (p53 apoptosis effector related to PMP22): Mutilating palmoplantar keratoderma with periorificial keratotic plaques (ORPHA:659, very frequent)
- SDR9C7 (short chain dehydrogenase/reductase family 9C member 7): Lamellar ichthyosis (ORPHA:313, very frequent)
- SULT2B1 (sulfotransferase family 2B member 1): Lamellar ichthyosis (ORPHA:313, very frequent)
- TGM1 (transglutaminase 1): Lamellar ichthyosis (ORPHA:313, very frequent)
- TRPV3 (transient receptor potential cation channel subfamily V member 3): Mutilating palmoplantar keratoderma with periorificial keratotic plaques (ORPHA:659, very frequent)

Phenotype: Skin fissure
A clearly-defined and roughly linear cleavage in the skin that usually extends to the dermis.
Identifier: HP:0031057
Synonyms: Cracked skin; Skin fissuring
Parent terms: is a Localized skin lesion
